ERF (ETS2 repressor factor) (part 3 of 3)
Homo sapiens, GTRD 20.06

Method: at least one ChIP-seq meta-cluster of the factor in the promoter, -1000 to +100 bp from the transcription start site

Bound genes, continued:
OTUB2, OTUD6B, OTUD6B-AS1, OTUD7A, OTUD7B, OTX1, OVCA2, OVOL1-AS1, OVOS2P, OXLD1, OXTR, P2RX4, P2RX6, P2RY2, P4HA1, P4HB, PA2G4, PAAF1, PACSIN2, PAFAH1B2, PAFAH1B3, PAGR1, PAIP2, PALB2, PALM,
PALM2, PALM2AKAP2, PAN2, PANK3, PANX1, PAPOLA, PAQR3, PAQR4, PARG, PARGP1, PARK7, PARN, PARP1, PARP10, PARP12, PARP2, PARP3, PARP4, PARPBP, PATL2, PATZ1, PAX5, PAX6, PAX8, PAXBP1,
PAXIP1, PBK, PBRM1, PCAT19, PCBD2, PCBP1-AS1, PCBP2, PCBP4, PCCA, PCCB, PCDH9, PCDHB13, PCDHB7, PCDHB8, PCED1A, PCF11, PCGF2, PCGF3, PCGF3-AS2, PCGF6, PCID2, PCIF1, PCLAF, PCM1, PCMTD2,
PCNX1, PCNX3, PCOLCE2, PCSK1, PCSK4, PCSK6, PCTP, PCYOX1, PDAP1, PDCD11, PDCD2, PDCD6, PDCD6IPP2, PDCD7, PDE11A, PDE2A, PDE2A-AS1, PDE4B, PDE4C, PDE6D, PDE7B-AS1, PDE8A, PDE9A, PDGFRA, PDGFRB,
PDHA1, PDIA3, PDIA6, PDK4, PDPR, PDPR2P, PDS5A, PDSS1, PDSS2, PDXDC1, PDXK, PDZD11, PDZD9, PEBP1, PECR, PEF1, PELI1, PELO, PELP1, PELP1-DT, PEMT, PEPD, PER1, PER2, PES1,
PEX12, PEX14, PEX2, PEX3, PEX39, PEX5, PEX5L, PFAS, PFDN4, PFDN5, PFDN6, PFKFB2, PFKFB3, PFKFB3-AS1, PFKFB4, PFKM, PFKP, PFN4, PGAM5, PGAP3, PGAP4, PGBD1, PGBD2, PGBD4, PGBD5,
PGCKA1, PGF, PGGT1B, PGK1, PGM1, PGM3, PGP, PGRMC2, PGS1, PHACTR2, PHACTR4, PHAX, PHB1, PHB2, PHC1, PHF10, PHF20, PHF20L1, PHF21A, PHF23, PHF7, PHGDH, PHGR1, PHKG1, PHLDA1,
PHLDB1, PHLDB2, PHOSPHO1, PHOSPHO2, PHPT1, PHRF1, PHYHIPL, PHYKPL, PI4K2B, PI4KA, PI4KAP1, PI4KB, PICK1, PIDD1, PIERCE1, PIEZO2, PIF1, PIGA, PIGB, PIGBOS1, PIGC, PIGF, PIGG, PIGH, PIGK,
PIGL, PIGM, PIGO, PIGO-AS1, PIGQ, PIGT, PIGU, PIGW, PIGZ, PIH1D1, PIH1D2, PIK3R1, PIK3R2, PIM1, PINK1, PIP4K2C, PIP4P1, PIP4P2, PIP5K1B, PISD, PITHD1, PITPNA-AS1, PITPNM2, PITPNM3, PITRM1,
PITRM1-AS1, PITX3, PIWIL2, PJA2, PJVK, PKD1L2, PKD1P6, PKD2, PKHD1L1, PKLR, PKM, PKN1, PKNOX1, PKP4, PLA2G12A, PLA2G4B, PLA2G4D, PLA2G7, PLAAT5, PLAC8, PLAC9, PLAG1, PLAGL2, PLAT, PLB1,
PLCH1, PLCXD2, PLD1, PLD3, PLEC, PLEKHA3, PLEKHA8, PLEKHB1, PLEKHG3, PLEKHG4, PLEKHG5, PLEKHH1, PLEKHJ1, PLEKHM1, PLEKHM1P1, PLEKHM2, PLEKHM3, PLIN4, PLK1, PLLP, PLPP6, PLPP7, PLPPR1, PLS1, PLSCR4,
PLXDC1, PMF1, PMPCA, PMPCB, PMS2, PMS2P3, PMS2P7, PNISR, PNKP, PNLIPRP1, PNMT, PNN-AS1, PNPLA4, PNPLA6, PNPLA7, PNPO, PNPT1, PNRC1, PNRC1-DT, POC1A, PODXL2, POFUT1, POFUT3, POGK, POGLUT1,
POLA1, POLD3, POLD4, POLDIP2, POLDIP3, POLE, POLE2, POLE4, POLG2, POLI, POLL, POLM, POLQ, POLR1B, POLR1F, POLR1G, POLR1H, POLR1HASP, POLR2B, POLR2C, POLR2E, POLR2J, POLR2J3-UPK3BL2, POLR2J4, POLR2K,
POLR2M, POLR3B, POLR3D, POLR3E, POLR3K, POLRMT, POM121, POM121C, POM121L2, POMGNT2, POMP, POMT1, PON2, POP1, POP4, POR, POTEF, POU2AF1, POU2F2, POU2F3, POU4F1, PPA2, PPAN, PPAN-P2RY11, PPARD,
PPCDC, PPEF1, PPFIA3, PPFIBP2, PPHLN1, PPIAP68, PPIB, PPID, PPIH, PPIL3, PPIL4, PPIL6, PPIP5K2, PPL, PPM1F, PPM1G, PPM1H, PPM1M, PPME1, PPOX, PPP1CA, PPP1R11, PPP1R13L, PPP1R15B, PPP1R16A,
PPP1R16B, PPP1R18, PPP1R21, PPP1R26, PPP1R35, PPP1R3B, PPP1R42, PPP1R9B, PPP2CB, PPP2R1A, PPP2R1B, PPP2R3B, PPP2R5B, PPP3CB, PPP3CB-AS1, PPP3CC, PPP3R1, PPP4R1, PPP4R2, PPP4R3A, PPP4R3B, PPP4R3B-DT, PPP5D1P, PPP6R2, PPP6R3,
PPT2, PPWD1, PRCC, PRCP, PRDM1, PRDM10, PRDM15, PRDM4, PRDX1, PRDX3, PRDX4, PRDX5, PREX1, PRH1, PRICKLE3, PRIM1, PRKAB1, PRKAB1-AS1, PRKAB2, PRKACA, PRKAG1, PRKAG2, PRKAG2-AS2, PRKCD, PRKCE,
PRKCH, PRKCI, PRKCQ, PRKCQ-AS1, PRKCSH, PRKCZ, PRKCZ-DT, PRKDC, PRKRA, PRKRIP1, PRLHR, PRLR, PRMT3, PRMT5, PRMT7, PRO1804, PROCA1, PROS1, PROSER1, PROSER2-AS1, PRPF18, PRPF19, PRPF38B, PRPF39-DT, PRPF4,
PRPF40A, PRPF40B, PRPF6, PRPF8, PRR11, PRR3, PRR4, PRR7, PRRG2, PRRT1, PRRT1B, PRRT2, PRRT3-AS1, PRSS27, PRSS35, PRUNE1, PRUNE2, PSCA, PSD, PSD3, PSD4, PSIP1, PSMA2P3, PSMA3-AS1, PSMA6,
PSMA7, PSMB1, PSMB3, PSMB4, PSMB5, PSMB6, PSMB7, PSMB9, PSMC1, PSMC2, PSMD1, PSMD11, PSMD12, PSMD14, PSMD14-DT, PSMD2, PSMD3, PSMD6, PSMD7, PSMD7-DT, PSMD8, PSME2P3, PSME3, PSME4, PSMF1,
PSMG2, PSMG3, PSMG3-AS1, PSMG4, PSORS1C1, PSTK, PTAR1, PTBP1, PTBP2, PTCD1, PTCD2, PTCH1, PTCH2, PTDSS1, PTDSS2, PTEN, PTGES2, PTGES2-DT, PTGES3L, PTGES3L-AARSD1, PTGFRN, PTGS2, PTK2, PTK2B, PTK7,
PTMA, PTP4A2, PTPA, PTPDC1, PTPN1, PTPN11, PTPN5, PTPN6, PTPRA, PTPRE, PTPRF, PTPRG, PTPRG-AS1, PTPRN, PTRH1, PTRH2, PTRHD1, PUF60, PUM3, PURB, PUS3, PUS7L, PWP1, PWP2, PXK,
PXMP2, PYCR2, PYGO2, PYROXD2, QRSL1, QSER1, QTRT1, R3HCC1, R3HDM2, R3HDM2-DT, R3HDM4, R3HDML-AS1, RAB11A, RAB11FIP1, RAB11FIP3, RAB11FIP4, RAB11FIP5, RAB12, RAB18, RAB27A, RAB2B, RAB30, RAB31, RAB33B, RAB39A,
RAB3C, RAB3GAP2, RAB3IL1, RAB4A, RAB4A-AS1, RAB5C, RAB5IF, RAB6A, RAB6C-AS1, RAB7A, RAB9A, RABEP1, RABEPK, RABGEF1, RABGGTA, RABIF, RAC1, RACGAP1, RACK1, RAD1, RAD23B, RAD50, RAD51AP1, RAD51B, RAD51C,
RAD52, RAD54B, RAD9A, RAE1, RAG1, RAI14, RALA, RALGAPA1, RALGAPA1P1, RALGAPB, RALGPS1, RAMAC, RAMP1, RAMP2, RAMP2-AS1, RAN, RANBP1, RANBP2, RANBP6, RAP1GAP, RAP1GAP2, RAP1GAP2-AS1, RAP2A, RAP2C, RAPGEF1,
RARA, RARS1, RARS2, RASA1, RASAL1, RASAL3, RASD2, RASGRF1, RASGRP1, RASGRP2, RASIP1, RASSF5, RASSF7, RBAK, RBAK-RBAKDN, RBBP4, RBBP5, RBBP6, RBBP7, RBBP8, RBBP8NL, RBBP9, RBFOX1, RBL2, RBM12B,
RBM12B-DT, RBM15B, RBM17, RBM18, RBM19, RBM22, RBM23, RBM24, RBM25, RBM27, RBM27-POU4F3, RBM28, RBM34, RBM39, RBM42, RBM45, RBM47, RBM8A, RBMS1, RBMX, RBMX2P1, RBP4, RBPJ, RBSN, RCAN1,
RCC1, RCC1L, RCHY1, RCL1, RCN1, RDH10-AS1, RDH5, RDX, REEP4, REEP6, REG4, REL, REL-DT, RELA, RELL2, RELT, REPS1, RER1, RERE, RERG, RESF1, RESP18, RETREG2, RETREG3, REV1,
REXO1, REXO2, REXO4, REXO5, RFC1, RFC2, RFC3, RFC4, RFC5, RFFL, RFPL2, RFT1, RFX3, RFXANK, RGL2, RGMB, RGMB-AS1, RGP1, RGPD8, RGS14, RGS3, RGS5, RGS6, RGS9, RHBDD1,
RHBDD3, RHEX, RHOA, RHOBTB2, RHOC, RHOD, RHOF, RHOG, RHOJ, RHOT2, RIC3, RIC3-DT, RIC8A, RIDA, RILPL1, RIMOC1, RIMS1, RIN3, RING1, RINT1, RIOK2, RIOX1, RIOX2, RIPOR1, RITA1,
RLF, RLIG1, RMDN1, RMDN3, RMND1, RMND5A, RMND5B, RMP24, RN7SK, RN7SKP114, RN7SKP152, RN7SKP175, RN7SKP192, RN7SKP92, RN7SL127P, RN7SL160P, RN7SL2, RN7SL3, RN7SL309P, RN7SL346P, RN7SL45P, RN7SL521P, RN7SL604P, RN7SL688P, RN7SL736P,
RN7SL832P, RNA5SP146, RNA5SP158, RNA5SP21, RNA5SP283, RNA5SP371, RNA5SP60, RNASE11, RNASEH1, RNASEH1-DT, RNASEH2B, RNASEH2C, RND1, RND3, RNF103, RNF103-CHMP3, RNF11, RNF111, RNF114, RNF115, RNF123, RNF128, RNF130, RNF135, RNF138,
RNF144B, RNF149, RNF152, RNF157, RNF166, RNF185, RNF187, RNF19A, RNF19B, RNF20, RNF213, RNF213-AS1, RNF215, RNF216, RNF220, RNF227, RNF24, RNF25, RNF26, RNF41, RNF43, RNF8, RNGTT, RNMT, RNPS1,
RNU1-38P, RNU11, RNU12, RNU2-17P, RNU4-1, RNU4-86P, RNU4ATAC, RNU5A-1, RNU6-1, RNU6-1047P, RNU6-1276P, RNU6-1301P, RNU6-1318P, RNU6-228P, RNU6-287P, RNU6-317P, RNU6-323P, RNU6-433P, RNU6-559P, RNU6-652P, RNU6-784P, RNU6-8, RNU6-800P, RNU6-864P, RNU6-883P,
RNU6-952P, RNU6ATAC, RNU7-1, RNU7-160P, RNU7-195P, RNU7-27P, RNVU1-14, RNVU1-15, RNVU1-26, RNVU1-28, RNVU1-31, RNVU1-4, RNVU1-6, RO60, ROBO3, ROCK1P1, ROM1, ROMO1, RORA-AS1, RORC, ROS1, RP9, RPA1, RPAIN, RPAP1,
RPAP2, RPE, RPF1, RPF2, RPH3A, RPH3AL, RPL10A, RPL10P15, RPL11, RPL12, RPL13A, RPL15, RPL17, RPL17-C18orf32, RPL17P29, RPL18, RPL18A, RPL18P11, RPL19, RPL21, RPL21P40, RPL21P42, RPL21P74, RPL23, RPL23A,
RPL23AP21, RPL24, RPL24P8, RPL26, RPL26L1, RPL26L1-AS1, RPL27, RPL27A, RPL28, RPL29, RPL30, RPL31, RPL32, RPL32P3, RPL32P30, RPL34, RPL34-DT, RPL35, RPL35A, RPL36, RPL36AP21, RPL37, RPL37A, RPL37A-DT, RPL38,
RPL4, RPL41, RPL4P6, RPL5, RPL6, RPL7A, RPL7L1, RPL7P30, RPL8, RPL9P14, RPLP0P2, RPP14, RPP21, RPPH1, RPRD1A, RPRD1B, RPS11, RPS13, RPS14, RPS15, RPS15A, RPS17, RPS18, RPS19BP1, RPS20,
RPS21, RPS21-DT, RPS24, RPS24P12, RPS25, RPS26, RPS27, RPS3, RPS3A, RPS4X, RPS4Y1, RPS6, RPS6KA1, RPS6KA4, RPS6KB1, RPS6KC1, RPS7, RPS8, RPSAP54, RPUSD3, RRAGC, RRAGC-DT, RREB1, RRM1, RRN3,
RRN3P1, RRP1, RRP12, RRP15, RRP1B, RRP36, RRP7BP, RRP9, RRS1, RRS1-DT, RSAD1, RSBN1, RSL1D1, RSPH10B, RSPH14, RSPH3, RSRC1, RSRC2, RSRP1, RTEL1, RTF2, RTN4IP1, RTN4RL1, RUBCNL, RUFY1,
RUFY3, RUNDC3A, RUSC1, RUSF1, RUSF1-DT, RUVBL1, RWDD1, RWDD2A, RWDD3, RWDD3-DT, RXFP3, RXFP4, S100A2, S100A6, S100PBP, S1PR2, SAAL1, SACK1H, SACM1L, SACS, SAE1, SAFB2, SAMD11, SAMD4B, SAMM50,
SAP18, SAP30, SAP30-DT, SAPCD2, SAR1A, SAR1B, SARDH, SARS1, SART1, SASH1, SASS6, SAT1, SAT1-DT, SAT2, SATB2, SAV1, SBDS, SBF2-AS1, SBK2, SBNO1, SBNO1-AS1, SC5D, SCAF11, SCAMP2, SCAMP5,
SCAND1, SCAND3, SCAND3-AS1, SCAP, SCARA3, SCARA5, SCARNA13, SCARNA16, SCARNA2, SCAT1, SCFD1, SCG2, SCG3, SCGN, SCLY, SCN1B, SCN2A, SCN3A, SCN4B, SCP2, SCPEP1, SCRIB, SCRN3, SCRT1, SCTR-AS1,
SCUBE2, SCYL1, SCYL3, SDAD1, SDC2, SDC4, SDCBP2, SDE2, SDHAF2, SDHAF3, SDHAP1, SDHAP3, SDHC, SDHD, SDK1, SDK2, SEC11A, SEC13, SEC14L1, SEC14L6, SEC1P, SEC22A, SEC22B, SEC23B, SEC23IP,
SEC24A, SEC31A, SEC61A2, SEC61G, SEC61G-DT, SECISBP2, SECISBP2L, SEL1L, SELENOH, SELENON, SELENOOLP, SELENOP, SELENOV, SELENOW, SEM1, SEMA3B, SEMA3C, SEMA3G, SEMA4A, SEMA4B, SEMA4C, SEMA5B, SEMA6A, SEMA6D, SENP1,
SENP7, SEPTIN5, SEPTIN7P13, SEPTIN7P2, SEPTIN7P9, SEPTIN9, SERP1, SERPINA1, SERPINA11, SERPINA7, SERPINB8, SERPINE2, SESN1, SESTD1, SETD2, SETD5, SETD6, SETDB1, SETX, SEZ6, SEZ6L, SF3A1, SF3A2, SF3A3, SF3B2,
SF3B3, SF3B4, SF3B5, SF3B6, SFI1, SFPQ, SFSWAP, SFT2D1, SFT2D3, SFXN1, SFXN5, SGK1, SGMS1, SGMS2, SGO1, SGO2, SGPL1, SGPP1, SGTA, SGTB, SH2B1, SH2D3C, SH2D5, SH2D6, SH3BGRL3,
SH3BP2, SH3BP5, SH3D19, SH3GL1, SH3KBP1, SH3PXD2A, SH3RF2, SH3TC1, SH3YL1, SHARPIN, SHBG, SHC4, SHISA4, SHISA5, SHLD1, SHLD3, SHOC2, SHQ1, SHROOM1, SIGIRR, SIKE1, SIM2, SIMC1, SIN3B, SIRAL2,
SIRPA, SIRT4, SIRT6, SIX1, SIX4, SKA1, SKA3, SKIC2, SKIC3, SKIC8, SKIL, SKP2, SLAIN1, SLC12A1, SLC12A9, SLC13A3, SLC13A5, SLC15A4, SLC17A6, SLC18B1, SLC20A2, SLC22A10, SLC22A23, SLC22A5, SLC24A1,
SLC24A4, SLC25A10, SLC25A12, SLC25A15, SLC25A16, SLC25A21, SLC25A23, SLC25A26, SLC25A36, SLC25A4, SLC25A44, SLC25A46, SLC25A5, SLC25A5-AS1, SLC25A51, SLC26A2, SLC26A3, SLC27A5, SLC2A1, SLC2A1-DT, SLC2A12, SLC2A2, SLC2A9-AS1, SLC30A10, SLC30A5,
SLC30A6, SLC30A6-DT, SLC30A7, SLC30A9, SLC31A2, SLC33A1, SLC34A1, SLC35A3, SLC35B1, SLC35B4, SLC35D2, SLC35D4, SLC35E1, SLC35E2B, SLC35F2, SLC35F5, SLC35F6, SLC35G1, SLC35H1, SLC36A1, SLC36A3, SLC37A3, SLC37A4, SLC38A12, SLC38A2,
SLC38A4, SLC38A6, SLC38A7, SLC39A11, SLC39A13, SLC39A3, SLC39A8, SLC3A2, SLC41A3, SLC41A3-AS1, SLC44A1, SLC44A2, SLC44A4, SLC45A4, SLC4A1AP, SLC4A5, SLC51A, SLC51B, SLC52A3, SLC5A2, SLC5A3, SLC5A6, SLC60A1, SLC60A2, SLC60A2-DT,
SLC66A3, SLC67A2, SLC6A12, SLC6A2, SLC6A4, SLC6A6, SLC71A3P, SLC75A1, SLC7A11, SLC7A2, SLC7A6OS, SLC7A7, SLC7A9, SLC8A2, SLC8B1, SLC9A1, SLC9A2, SLC9A3-OT1, SLC9A5, SLC9A8, SLC9B1, SLC9B2, SLCO2B1, SLCO4A1, SLCO4A1-AS1,
SLCO4C1, SLF1, SLF2, SLIRP, SLMAP, SLX9, SMAD3-AS1, SMAD5, SMAD7, SMARCAD1, SMARCAD1-DT, SMARCAL1, SMARCC1, SMARCC2, SMARCD1, SMARCD2, SMC3, SMC4, SMG1, SMG1P1, SMG5, SMG6, SMG7, SMG7-AS1, SMG8,
SMIM13, SMIM14, SMIM14-DT, SMIM15, SMIM19, SMIM2-AS1, SMIM26, SMIM29, SMIM5, SMIM7, SMN2, SMOX, SMPD1, SMPD2, SMPD3, SMPD4, SMU1, SMUG1, SMURF2, SMYD4, SNAI2, SNAP23, SNAP25, SNAP25-AS1, SNAP29,
SNAP47, SNAPC4, SNAPC5, SND1, SNF8, SNHG1, SNHG10, SNHG11, SNHG12, SNHG17, SNHG19, SNHG20, SNHG3, SNHG31, SNHG32, SNHG33, SNHG5, SNHG7, SNIP1, SNORA13, SNORA14B, SNORA16A, SNORA21, SNORA57, SNORA60,
SNORA74C-1, SNORC, SNORD118, SNORD12C, SNORD13, SNORD15A, SNORD25, SNORD26, SNORD27, SNORD42B, SNORD46, SNORD48, SNORD54, SNORD55, SNORD58B, SNORD60, SNORD84, SNORD95, SNRNP200, SNRNP25, SNRNP27, SNRNP35, SNRNP40, SNRNP70, SNRPA1,
SNRPA1-DT, SNRPB, SNRPB2, SNRPC, SNRPD1, SNRPD3, SNRPE, SNRPN, SNTG1, SNU13, SNUPN, SNURF, SNX1, SNX10, SNX10-AS1, SNX18, SNX19, SNX25, SNX29, SNX3, SNX30, SNX30-DT, SNX8, SNX9, SOBP,
SOCS2, SOCS7, SOD1, SOD2, SORBS1, SORBS3, SORL1, SOS1, SOX18, SOX2-OT, SOX6, SP100, SP3, SP7, SP9, SPACA5, SPACA9, SPAG1, SPAG8, SPART, SPATA1, SPATA13, SPATA17, SPATA2, SPATA20,
SPATA4, SPC25, SPCS1, SPCS2, SPDEF, SPECC1, SPEF2, SPEN, SPG11, SPG21, SPHK2, SPICP4, SPIDR, SPIN2B, SPIN3, SPIN4, SPINT2, SPINT3, SPIRE2, SPNS1, SPOCD1, SPOCK1, SPON2, SPOUT1, SPPL2A,
SPPL3, SPRED2, SPRTN, SPRY1, SPRY2, SPRYD3, SPRYD4, SPRYD7, SPSB3, SPTB, SPTBN4, SPTLC1, SPTLC2, SPTSSA, SQOR, SQSTM1, SRA1, SRARP, SRBD1, SRCAP, SRD5A1, SREK1IP1, SRFBP1, SRGAP3, SRP14,
SRP14-DT, SRP54, SRP68, SRP72P2, SRPRA, SRR, SRRM1, SRRM2, SRRM3, SRRM5, SRRT, SRSF11, SRSF2, SRSF3, SRSF4, SS18, SS18L1, SSB, SSBP1, SSBP2, SSBP4, SSC4D, SSH2, SSNA1, SSPOP,
SSR2, SSR3, SSR4, SSRP1, SSTR5, SSTR5-AS1, SSU72, SSU72-AS1, SSUH2, ST13, ST20, ST20-MTHFS, ST3GAL5, ST6GALNAC4, ST8SIA1, ST8SIA3, ST8SIA6-AS1, STAG1, STAG1-DT, STAG2, STAG3L3, STAG3L5P, STAM2, STAMBP, STARD10,
STARD3, STARD3NL, STARD6, STAT1, STAT3, STAT4, STAT5B, STAU1, STEAP1, STEAP2, STEAP2-AS1, STEAP3, STEEP1, STIL, STIP1, STK10, STK11, STK11IP, STK16, STK17A, STK24, STK25, STK3, STK32B, STK32C,
STK33, STK36, STK4, STK4-DT, STKLD1, STMN1, STMN3, STMP1, STN1, STOML1, STOML2, STPG2, STRADA, STT3A, STT3A-AS1, STUM, STX10, STX12, STX16, STX16-NPEPL1, STX18, STX18-AS1, STX8, STXBP1, STXBP2,
STXBP4, STXBP6, STYK1, STYXL1, SUB1, SUDS3, SUFU, SUGCT, SUGT1, SUGT1-DT, SUGT1P1, SUGT1P3, SULF2, SULT1C2, SULT6B1, SUMF2, SUMO1, SUN3, SUPT16H, SUPT20H, SUPT3H, SUPT4H1, SUPT7L, SUPV3L1, SURF1,
SURF2, SURF4, SUSD5, SUSD6, SUV39H1, SVIL, SVIP, SVOP, SYCE3, SYF2, SYMPK, SYN1, SYNDIG1L, SYNJ1, SYNJ2, SYNPO2L-AS1, SYNRG, SYS1, SYS1-DBNDD2, SYT12, SYT14, SYT17, SYT4, SYT5, SYT7,
SYT8, SYTL5, SYVN1, SZRD1, SZT2, TAAR1, TAB1, TAB2, TAB3, TACC1, TACO1, TACR1, TACR1-AS1, TADA1, TAF1, TAF10, TAF11, TAF12, TAF13, TAF15, TAF1A, TAF1A-AS1, TAF1C, TAF2, TAF3,
TAF4, TAF5L, TAF8, TAFA2, TAFA5, TAFAZZIN, TAGAP-AS1, TAMM41, TANGO2, TANK, TAOK1, TAOK3, TAP2, TARS2, TARS3, TAS1R1, TASOR, TASOR2, TAT-AS1, TATDN1, TATDN3, TBC1D10A, TBC1D13, TBC1D14, TBC1D15,
TBC1D16, TBC1D17, TBC1D19, TBC1D20, TBC1D5, TBC1D9B, TBCB, TBCD, TBCEL, TBKBP1, TBL1X, TBL2, TBL3, TBP, TBPL1, TBX2, TBX3, TBXAS1, TCEA1, TCEA2, TCEAL1, TCERG1, TCF12, TCF3, TCHP,
TCN2, TCP1, TCP11L2, TCTA, TCTN1, TCTN3, TDP2, TDRD10, TDRD7, TECPR1, TECPR2, TEDC1, TEFM, Telomerase-vert, TENT2, TEP1, TEPSIN, TERC, TERF1, TESMIN, TET3, TEX10, TEX14, TEX14BP, TEX2,
TEX22, TEX30, TEX48, TEX9, TFAM, TFB2M, TFCP2, TFDP1, TFE3, TFEB, TFF3, TFIP11, TFIP11-DT, TFPI, TFRC, TGDS, TGFA, TGFBI, TGFBR3, TGIF1, TGILR, TGM2, TGOLN2, TGS1, THADA,
THAP10, THAP11, THAP4, THAP6, THAP9, THAP9-AS1, THBS3, THBS3-AS1, THBS4, THEM4, THOC1, THOC5, THPO, THSD4, THUMPD1, THUMPD3, THUMPD3-AS1, TICAM2, TIGD1, TIGD2, TIGD5, TIGD6, TIMM10, TIMM13, TIMM22,
TIMM23B, TIMM29, TIMM8B, TIMM9, TIMMDC1, TIMP1, TINAGL1, TINF2, TIPARP, TIPIN, TIRAP, TJAP1, TJP1, TJP2, TJP3, TK1, TK2, TKFC, TLCD1, TLCD5, TLE3, TLE4, TLE6, TLK2, TLL2,
TLN1, TLN2, TM2D1, TM2D3, TM4SF1, TM4SF1-AS1, TM4SF19-AS1, TM7SF2, TM9SF1, TMA16, TMBIM1, TMBIM4, TMBIM6, TMC1, TMC6, TMC7, TMC8, TMCC1, TMCC1-DT, TMCC2, TMCC3, TMCO1, TMED3, TMEM101, TMEM102,
TMEM105, TMEM106C, TMEM117, TMEM121, TMEM126A, TMEM128, TMEM132A, TMEM132B, TMEM134, TMEM138, TMEM144, TMEM145, TMEM14B, TMEM14B-DT, TMEM150A, TMEM154, TMEM161A, TMEM161B, TMEM161B-DT, TMEM167A, TMEM167B, TMEM169, TMEM175, TMEM179, TMEM179B,
TMEM18, TMEM18-DT, TMEM182, TMEM184C, TMEM187, TMEM191C, TMEM198B, TMEM203, TMEM208, TMEM212, TMEM214, TMEM216, TMEM222, TMEM230, TMEM232, TMEM234, TMEM237, TMEM242, TMEM248, TMEM258, TMEM260, TMEM266, TMEM35B, TMEM38A, TMEM39A,
TMEM41A, TMEM43, TMEM44, TMEM45B, TMEM50A, TMEM53, TMEM54, TMEM62, TMEM63A, TMEM68, TMEM69, TMEM70, TMEM72, TMEM79, TMEM80, TMEM82, TMEM86A, TMEM94, TMEM97, TMEM98, TMF1, TMPRSS11F, TMSB10, TMT1B, TMTC4,
TMX3, TMX4, TNFAIP1, TNFAIP2, TNFAIP3, TNFSF13, TNFSF4, TNIP2, TNK2, TNKS, TNNT1, TNPO1, TNPO2, TNPO3, TNRC18, TNRC6A, TNRC6C-AS1, TNS1, TOB2, TOGARAM1, TOLLIP, TOLLIP-DT, TOMM20, TOMM22, TOMM34,
TOMM5, TOMM6, TOP2B, TOP3B, TOPBP1, TOR1A, TOR1AIP1, TOR1AIP2, TOR1B, TOX3, TOX4, TP53, TP53I11, TP73, TPBG, TPD52L2, TPH2, TPI1, TPI1P2, TPK1, TPM1, TPM3, TPP1, TPPP2, TPRG1L,
TPRKB, TPRN, TRABD, TRABD2B, TRADD, TRAF1, TRAF3IP2, TRAF4, TRAF6, TRAF7, TRAIP, TRAM1, TRAM2, TRAM2-AS1, TRAPPC10, TRAPPC12, TRAPPC13, TRAPPC2, TRAPPC2B, TRAPPC2L, TRAPPC3, TRAPPC4, TRAPPC5, TRAPPC6B, TRBV29OR9-2,
TRD-AS1, TRDMT1, TREX1, TRGV1, TRIAP1, TRIB1, TRIB3, TRIM13, TRIM16, TRIM23, TRIM27, TRIM3, TRIM31, TRIM32, TRIM35, TRIM41, TRIM45, TRIM52, TRIM54, TRIM62, TRIM65, TRIM67, TRIM9, TRIP11, TRIP12,
TRIP13, TRIP4, TRIT1, TRMO, TRMT1, TRMT10A, TRMT10B, TRMT10C, TRMT11, TRMT112, TRMT13, TRMT2A, TRMT44, TRMT5, TRMT6, TRMT61A, TRMT61B, TRMU, TRNAU1AP, TRPC4AP, TRPC7, TRPM2, TRPM4, TRPM8, TRPT1,
TRPV2, TRUB1, TSC1, TSC2, TSC22D1, TSEN15, TSEN54, TSFM, TSG101, TSGA10, TSHR, TSKU, TSKU-AS1, TSLIG1, TSLIG3B, TSLIG3C, TSN, TSNARE1, TSNAX, TSNAX-DISC1, TSNAX-DT, TSPAN1, TSPAN10, TSPAN13, TSPAN17,
TSPAN3, TSPAN31, TSPAN4, TSPAN9, TSPEAR-AS1, TSR1, TSR2, TSR3, TSSC4, TSSK3, TSSK6, TSTD3, TTC1, TTC12, TTC12-DT, TTC14, TTC14-DT, TTC16, TTC17, TTC21B, TTC23, TTC23L, TTC23L-AS1, TTC27, TTC31,
TTC33, TTC39A, TTC39B, TTC4, TTC5, TTC6, TTC9B, TTF1, TTI1, TTI2, TTL, TTLL1, TTLL12, TTLL3, TTLL4, TTLL5, TTPAL, TTR, TUBA1B, TUBA1C, TUBA3FP, TUBA4A, TUBA8, TUBB, TUBB8P1,
TUBD1, TUBG1, TUBGCP2, TUBGCP3, TUBGCP4, TUBGCP5, TUBGCP6, TUFM, TULP4, TUSC2, TUSC3, TUT1, TUT7, TVP23B, TVP23C, TVP23C-CDRT4, TWF1, TWIST1, TWNK, TWSG1, TWSG1-DT, TXK, TXNDC12, TXNDC15, TXNDC5,
TXNDC9, TXNRD1, TXNRD2, TXNRD3, TYW1, TYW1B, TYW3, TYW5, TZMP1, U2AF2, U2SURP, U2SURP-AS1, U47924.2, UACA, UAP1, UBA1, UBA2, UBA5, UBA52, UBA6, UBA6-DT, UBAC2, UBAC2-AS1, UBALD1, UBAP2,
UBAP2L, UBASH3B, UBB, UBC, UBE2B, UBE2D1, UBE2D2, UBE2E1, UBE2E3, UBE2G2, UBE2H, UBE2I, UBE2J2, UBE2L5, UBE2M, UBE2N, UBE2Q1, UBE2Q2P1, UBE2S, UBE2V1P4, UBE2V2, UBE2Z, UBE3B, UBE3C, UBE3D,
UBE4A, UBL5, UBL7, UBL7-DT, UBN2, UBOX5, UBQLN2, UBR1, UBR2, UBR3, UBR4, UBR7, UBTD1, UBXN1, UBXN2B, UBXN8, UCHL5, UCK1, UEVLD, UFD1, UFD1-AS1, UFSP1, UGCG, UGDH, UGDH-AS1,
UGGT1, UGGT2, UGT2A3, UGT2B10, UGT2B11, UGT2B11-AS1, UGT2B15, UGT2B28, UGT2B7, UICLM, UIMC1, UMPS, UNC119, UNC13A, UNC13D, UNC45A, UNC50, UNC5A, UNC5C, UNC80, UNKL, UNKL-AS1, UPF1, UPP2, UQCC1,
UQCC3, UQCC4, UQCC6, UQCR10, UQCRB, UQCRFS1-DT, UQCRH, URB2, URGCP, URGCP-MRPS24, URI1, URM1, UROS, USE1, USF2, USF3, USH1G, USHBP1, USP11, USP12, USP14, USP15, USP16, USP19, USP20,
USP22, USP24, USP3, USP30, USP33, USP36, USP39, USP4, USP40, USP42, USP43, USP46, USP46-DT, USP47, USP49, USP53, USP54, USP9X, USPL1, UTP11, UTP15, UTP18, UTP20, UTP23, UTP25,
UTP3, UTRN, UTS2B, VAC14, VAMP1, VAMP4, VAMP7, VAMP8, VARS2, VASP, VAX2, VCPKMT, VEGFB, VESTAR, VEZT, VGF, VGLL4, VIP, VIRMA, VIRMA-DT, VKORC1, VMA12, VMA22, VMP1, VNN2,
VNN3P, VPS11, VPS13B, VPS13B-DT, VPS13C, VPS13D, VPS16, VPS18, VPS25, VPS28, VPS33A, VPS33B, VPS33B-DT, VPS36, VPS37B, VPS37D, VPS41, VPS4B, VPS50, VPS51, VPS52, VPS53, VPS72, VPS8, VPS9D1,
VRK1, VRK2, VSIG10, VTA1, VTI1A, VTN, VTRNA1-1, VTRNA1-2, VWA1, VWA5B2, VWA8, VWA8-AS1, VWC2L, WAPL, WARS1, WARS2, WARS2-AS1, WASF2, WASH2P, WASH3P, WASHC2A, WASHC2C, WASHC2FP, WASL, WASL-DT,
WBP11, WBP2, WDCP, WDFY1, WDFY2, WDHD1, WDPCP, WDR11, WDR11-DT, WDR12, WDR18, WDR19, WDR24, WDR25, WDR27, WDR31, WDR33, WDR35, WDR35-DT, WDR36, WDR37, WDR38, WDR43, WDR45B, WDR46,
WDR48, WDR53, WDR55, WDR5B, WDR5B-DT, WDR6, WDR70, WDR74, WDR81, WDR82, WDR83, WDR83OS, WDTC1, WEE2-AS1, WFDC2, WFDC3, WHAMM, WHRN, WIPF1, WIPI1, WIPI2, WIZ, WNK1, WNT10A, WNT11,
WNT2B, WRAP53, WRNIP1, WSB1, WSB2, WSCD2, WTAP, WTIP, WWC1, WWOX, WWP1, WWP2, XKR7, XKR9, XPC, XPNPEP1, XPNPEP3, XPO1, XPO6, XPOTP1, XPR1, XRCC2, XRCC4, XRCC5, XRN1,
XRN2, XRRA1, XTBD1, XYLB, YAE1, YAE1-DT, YAF2, YAP1, YAP1-DT, YARS1, YBEY, YES1, YIPF1, YIPF2, YIPF4, YIPF5, YIPF7, YJU2, YKT6, YLPM1, YME1L1, YOD1, YPEL2, YPEL3, YPEL3-DT,
YRDC, YTHDF3, YWHAB, YWHAE, YWHAH, YWHAQ, YWHAZ, Y_RNA, Z82244.2, Z93241.1, Z97653.1, Z98752.4, Z99774.1, ZAR1L, ZBED11, ZBED6, ZBED8L, ZBTB1, ZBTB11, ZBTB11-AS1, ZBTB12, ZBTB20, ZBTB25, ZBTB26, ZBTB34,
ZBTB35, ZBTB37, ZBTB38, ZBTB43, ZBTB45, ZBTB49, ZBTB6, ZBTB7A, ZBTB9, ZC2HC1C, ZC3H10, ZC3H11A, ZC3H12A, ZC3H13, ZC3H15, ZC3H3, ZC3H4, ZC3H6, ZC3H7A, ZC3HC1, ZCCHC10, ZCCHC17, ZCCHC2, ZCCHC4, ZCCHC8,
ZCCHC9, ZCRB1, ZCWPW2, ZDHHC18, ZDHHC21, ZDHHC24, ZDHHC4, ZDHHC5, ZDHHC6, ZDHHC8BP, ZEB2, ZER1, ZFAND1, ZFAND2A, ZFAND2A-DT, ZFAND2B, ZFAND3, ZFAND3-DT, ZFAND4, ZFAND6, ZFAS1, ZFAT, ZFP1, ZFP14, ZFP30,
ZFP36L1, ZFP37, ZFP62, ZFP69B, ZFP90, ZFPL1, ZFPM2, ZFR, ZFX, ZFX-AS1, ZFY, ZFYVE1, ZFYVE26, ZFYVE27, ZFYVE28, ZFYVE9, ZG16B, ZGPAT, ZIC2, ZIK1, ZKSCAN1, ZKSCAN2, ZKSCAN2-DT, ZKSCAN3, ZKSCAN4,
ZKSCAN7, ZKSCAN8, ZMAT2, ZMAT5, ZMIZ1-AS1, ZMPSTE24, ZMYM4, ZMYM4-AS1, ZMYM6, ZMYND8, ZNF10, ZNF106, ZNF112, ZNF121, ZNF133, ZNF135, ZNF138, ZNF142, ZNF143, ZNF143-AS1, ZNF148, ZNF155, ZNF16, ZNF165, ZNF169,
ZNF175, ZNF180, ZNF182, ZNF184, ZNF185, ZNF189, ZNF19, ZNF195, ZNF20, ZNF200, ZNF202, ZNF205, ZNF207, ZNF213, ZNF213-AS1, ZNF214, ZNF217, ZNF22-AS1, ZNF224, ZNF227, ZNF23, ZNF235, ZNF236-DT, ZNF24, ZNF25,
ZNF25-DT, ZNF251, ZNF252P, ZNF252P-AS1, ZNF253, ZNF256, ZNF26, ZNF263, ZNF266, ZNF268, ZNF271P, ZNF274, ZNF276, ZNF277, ZNF28, ZNF280D, ZNF281, ZNF282, ZNF283, ZNF284, ZNF292, ZNF296, ZNF3, ZNF302, ZNF304,
ZNF316, ZNF32, ZNF324, ZNF326, ZNF329, ZNF333, ZNF335, ZNF337, ZNF343, ZNF345, ZNF346, ZNF354A, ZNF358, ZNF384, ZNF391, ZNF395, ZNF396, ZNF398, ZNF408, ZNF41, ZNF410, ZNF415, ZNF417, ZNF419, ZNF420,
ZNF425, ZNF426, ZNF426-DT, ZNF441, ZNF444, ZNF45, ZNF460, ZNF461, ZNF468, ZNF484, ZNF485, ZNF490, ZNF491, ZNF501, ZNF503, ZNF503-AS2, ZNF507, ZNF510, ZNF511, ZNF511-PRAP1, ZNF512, ZNF518A, ZNF518B, ZNF524, ZNF528,
ZNF528-AS1, ZNF529, ZNF529-AS1, ZNF530, ZNF532, ZNF543, ZNF544, ZNF547, ZNF548, ZNF549, ZNF550, ZNF552, ZNF554, ZNF555, ZNF556, ZNF557, ZNF558, ZNF561, ZNF561-AS1, ZNF567, ZNF569, ZNF56P, ZNF570, ZNF575, ZNF576,
ZNF579, ZNF580, ZNF581, ZNF587B, ZNF593, ZNF594, ZNF594-DT, ZNF596, ZNF605, ZNF606, ZNF606-AS1, ZNF609, ZNF620, ZNF621, ZNF622, ZNF623, ZNF625, ZNF627, ZNF628, ZNF629, ZNF638, ZNF646, ZNF649, ZNF652-AS1, ZNF658,
ZNF668, ZNF669, ZNF670, ZNF670-ZNF695, ZNF672, ZNF677, ZNF682, ZNF689, ZNF691, ZNF691-DT, ZNF696, ZNF697, ZNF699, ZNF7, ZNF70, ZNF706, ZNF708, ZNF714, ZNF721, ZNF740, ZNF746, ZNF76, ZNF763, ZNF77, ZNF770,
ZNF773, ZNF774, ZNF775, ZNF780A, ZNF783, ZNF786, ZNF787, ZNF790, ZNF791, ZNF799, ZNF805, ZNF821, ZNF839, ZNF84, ZNF84-DT, ZNF875, ZNF878, ZNF891, ZNF892, ZNF91, ZNF92, ZNFX1, ZNG1A, ZNG1E, ZNHIT3,
ZNHIT6, ZNRD2, ZNRF3, ZRANB2, ZRANB2-DT, ZSCAN16, ZSCAN16-AS1, ZSCAN23, ZSCAN25, ZSCAN29, ZSCAN30, ZSCAN9, ZSWIM1, ZSWIM3, ZSWIM4, ZSWIM7, ZUP1, ZWILCH, ZWINT, ZYG11A, ZYG11B, ZZEF1
